Respiratory Distress Syndrome, Adult
Homo sapiens, DisGeNET, curated associations

UMLS: C0035222
Class: Disease or Syndrome

Associated genes (55):
- THBD (thrombomodulin): score 0.55; CTD; 1 papers
- EDN1 (endothelin 1): score 0.51; CTD; 1 papers
- SOD2 (superoxide dismutase 2): score 0.50; CTD; 1 papers
- RAMP2 (receptor activity modifying protein 2): score 0.50; CTD; 1 papers
- CCL2 (C-C motif chemokine ligand 2): score 0.34; CTD; 1 papers
- ALB (albumin): score 0.32; CTD; 1 papers
- MT3 (metallothionein 3): score 0.31; CTD; 1 papers
- CHPT1 (choline phosphotransferase 1): score 0.31; CTD; 1 papers
- ACO2 (aconitase 2): score 0.30; CTD; 1 papers
- ALAD (aminolevulinate dehydratase): score 0.30; CTD; 1 papers
- AKR1B1 (aldo-keto reductase family 1 member B): score 0.30; CTD; 1 papers
- APC (APC regulator of Wnt signaling pathway): score 0.30; CTD; 1 papers
- SERPINC1 (serpin family C member 1): score 0.30; CTD; 1 papers
- SERPINH1 (serpin family H member 1): score 0.30; CTD; 1 papers
- CYB5A (cytochrome b5 type A): score 0.30; CTD; 1 papers
- EBF1 (EBF transcription factor 1): score 0.30; CTD; 1 papers
- FGFR4 (fibroblast growth factor receptor 4): score 0.30; CTD; 1 papers
- GABRB1 (gamma-aminobutyric acid type A receptor subunit beta1): score 0.30; CTD; 1 papers
- GNRH1 (gonadotropin releasing hormone 1): score 0.30; CTD; 1 papers
- IFRD1 (interferon related developmental regulator 1): score 0.30; CTD; 1 papers
- IGFBP6 (insulin like growth factor binding protein 6): score 0.30; CTD; 1 papers
- LCN2 (lipocalin 2): score 0.30; CTD; 1 papers
- LCT (lactase): score 0.30; CTD; 1 papers
- LIM2 (lens intrinsic membrane protein 2): score 0.30; CTD; 1 papers
- MDH1 (malate dehydrogenase 1): score 0.30; CTD; 1 papers
- MT2A (metallothionein 2A): score 0.30; CTD; 1 papers
- PLA2G4A (phospholipase A2 group IVA): score 0.30; CTD; 1 papers
- PROS1 (protein S): score 0.30; CTD; 1 papers
- PSMA4 (proteasome 20S subunit alpha 4): score 0.30; CTD; 1 papers
- S100A4 (S100 calcium binding protein A4): score 0.30; CTD; 1 papers
- S100A9 (S100 calcium binding protein A9): score 0.30; CTD; 1 papers
- TIMP1 (TIMP metallopeptidase inhibitor 1): score 0.30; CTD; 1 papers
- TSPAN8 (tetraspanin 8): score 0.30; CTD; 1 papers
- SLC25A11 (solute carrier family 25 member 11): score 0.30; CTD; 1 papers
- PRDX6 (peroxiredoxin 6): score 0.30; CTD; 1 papers
- ACAA2 (acetyl-CoA acyltransferase 2): score 0.30; CTD; 1 papers
- FBLN5 (fibulin 5): score 0.30; CTD; 1 papers
- CES3 (carboxylesterase 3): score 0.30; CTD; 1 papers
- EIF2AK1 (eukaryotic translation initiation factor 2 alpha kinase 1): score 0.30; CTD; 1 papers
- MIRLET7B (microRNA let-7b): score 0.30; CTD; 1 papers
- MIRLET7D (microRNA let-7d): score 0.30; CTD; 1 papers
- MIR126 (microRNA 126): score 0.30; CTD; 1 papers
- MIR127 (microRNA 127): score 0.30; CTD; 1 papers
- MIR128-2 (microRNA 128-2): score 0.30; CTD; 1 papers
- MIR18A (microRNA 18a): score 0.30; CTD; 1 papers
- MIR19A (microRNA 19a): score 0.30; CTD; 1 papers
- MIR210 (microRNA 210): score 0.30; CTD; 1 papers
- MIR215 (microRNA 215): score 0.30; CTD; 1 papers
- MIR30A (microRNA 30a): score 0.30; CTD; 1 papers
- MIR30B (microRNA 30b): score 0.30; CTD; 1 papers
- MIR99A (microRNA 99a): score 0.30; CTD; 1 papers
- MIR135B (microRNA 135b): score 0.30; CTD; 1 papers
- MIR337 (microRNA 337): score 0.30; CTD; 1 papers
- MIR346 (microRNA 346): score 0.30; CTD; 1 papers
- MIR380 (microRNA 380): score 0.30; CTD; 1 papers
